# Meis1 (Meis homeobox 1) (part 5 of 7)

Organism: Mus musculus
Source: UniBind robust binding sites
Method: ChIP-seq peaks with a well-placed motif match, within 1000 bases of a transcription start site; from most of the collection's experiments

Genes with a site, most supported first, continued:
Nuak1, Gm47962, ENSMUSG00000111514, Rfx4, Fhl4, Tmem263, Mterf2, Abtb3, Gm47362, Gm47363, Prdm4, Syn3, Gm48461, Gm48463, Gm48464, Gm5174, 1810014B01Rik, ENSMUSG00000092686, Gm16271, Nup37, Parpbp, Washc3, Dram1, Gnptab, Gm48752,
Arl1, Gm4925, Utp20, Slc17a8, Bltp3b, Gm5780, Gm47084, Gm31592, ENSMUSG00000098526, ENSMUSG00000099307, Gm18043, Nedd1, Cfap54, Gm32468, Cdk17, Snrpf, 4933408J17Rik, Ntn4, Gm3571, Gm18391, Gm16155, Gm48657, Gm48718, Gm48868, Gm29684,
Gm48880, ENSMUSG00000089618, Gm47667, Gm47708, Gm33377, Gm47719, Gm47718, ENSMUSG00000094523, Gm48505, Dcn, Gm10754, ENSMUSG00000111923, ENSMUSG00000090665, Gm48085, Kitl, Gm19233, Rassf9, Alx1, Gm17028, Ccdc59, Mettl25, Acss3, Lin7a, Gm38117, Gm29685,
Pawr, ENSMUSG00000093762, E2f7, Zdhhc17, ENSMUSG00000088553, ENSMUSG00000111968, Bbs10, Phlda1, Gm28592, Gm47865, Gm19005, Gm48047, ENSMUSG00000112722, Gm40765, Tmem19, Zfc3h1, Lgr5, Cnot2, Gm31593, Cct2, Lyz1, ENSMUSG00000112796, Gm47899, ENSMUSG00000112711, Gm37852,
ENSMUSG00000112470, Saxo6, ENSMUSG00000112029, Gm33677, Gm38289, 4921513I03Rik, Gm48202, Msrb3, ENSMUSG00000086522, Gm48435, Gm35696, Xpot, Gm35865, Mir6412, Mir8104, Tafa2, Gm9111, Atp23, Ctdsp2, Marchf9, Slc26a10, Dtx3, Kif5a, Gli1, Stac3,
Gm48815, Nab2, Ackr5, Ptges3, ENSMUSG00000093245, Mir677, Gls2, Gm52965, Il23a, Gm23241, Pan2, Gm26347, Esyt1, Gm29585, Pa2g4, Erbb3, Cdk2, Mmp19, Dnajc14, Ormdl2, Sarnp, Bloc1s1, Or6c33, Pisd-ps1, Sfi1,
Pla2g3, Pes1, Sec14l4, Mtfp1, Sf3a1, Ccdc157, Castor1, Gm11956, Osm, Lif, Cabp7, Nefh, Znrf3, Dbnl, Pgam2, Ykt6, Camk2b, ENSMUSG00000086839, Purb, Snora9, Snhg15, Wap, Igfbp1, ENSMUSG00000083553, Vwc2,
Gm11998, Cobl, Egfr, Etaa1, ENSMUSG00000086468, Gm37818, Gm12026, ENSMUSG00000081820, Spred2, Cep68, Gm12035, Gm12037, Gm12043, ENSMUSG00000093168, Rpsa-ps3, Gm12051, Commd1, ENSMUSG00000086439, 4933427E13Rik, Mir6372, Vrk2, ENSMUSG00000068314, 2810471M01Rik, ENSMUSG00000086725, Prorsd1,
ENSMUSG00000085165, Gm12094, ENSMUSG00000087474, ENSMUSG00000083990, Stc2, Bod1, Cpeb4, 4930524B15Rik, Il9r, Snrnp25, Sh3pxd2b, Ubtd2, Fgf18, ENSMUSG00000073052, Kcnip1, ENSMUSG00000085240, Lcp2, Gm12124, Fbll1, ENSMUSG00000058809, Gabrb2, Gm12148, Pttg1, Gm12150, Adra1b,
4930597A21Rik, Sft2d1rt, Gm16034, Gm16033, Fndc9, Gm12180, Snord96a, Snord95, Trim41, Irgm1, 9930111J21Rik1, ENSMUSG00000082116, Or2y13, Scgb3a1, Gfpt2, Rnf130, Gm12195, Ltc4s, Hnrnph1, Gm12200, Grm6, Zfp454, Zfp354b, Or1x2, Zfp354a,
Cdkl3, Ppp2ca, ENSMUSG00000108218, Skp1, Tcf7, 9530068E07Rik, Hspa4, Zcchc10, Il4, Irf1, Carinh, P4ha2, Acsl6, Rapgef6, ENSMUSG00000082503, Slc36a1os, Sparc, Atox1, Gm22884, Gm12238, Glra1, Hand1, Gm12246, Mrpl22, 4930438A08Rik,
Gm12251, Or5af2, Btnl10, H2bc27, Iba57, Arf1, Wnt3a, ENSMUSG00000093572, Zkscan17, 4933439C10Rik, Or2w25, Flii, Mir5100, Map2k3, Kcnj12, Aldh3a1, Mfap4, B9d1, ENSMUSG00000060808, Grap, Sack1g, Gm12273, Adora2b, ENSMUSG00000085762, ENSMUSG00000085170,
Fbxw10, Hs3st3b1, Hs3st3a1, ENSMUSG00000080430, ENSMUSG00000086490, Arhgap44, Myocd, Mir744, ENSMUSG00000085926, Adprm, Sco1, 2310065F04Rik, Myh4, ENSMUSG00000085348, ENSMUSG00000087058, Stx8, Cfap52, Gm12303, Gm12305, Rnf222, Aurkb, Snord118, Gm12306, ENSMUSG00000088787, Rnf227,
Kdm6bos, Kdm6b, Dnah2, Efnb3, Atp1b2, Fxr2, Gm12309, Chrnb1, Tmem256, 2810408A11Rik, Neurl4, Eif5a, Ctdnep1, Elp5, ENSMUSG00000105100, Gabarap, Phf23, Acadvl, Gm12311, Mgl2, Slc16a13, Bcl6b, Bacc1, Gm21988, Rnasek,
Pelp1, Gm12313, Mir7115, Psmb6, Gm12315, Slc25a11, Rnf167, Pfn1, Camta2, Kif1c, Inca1, Gm12320, Zfp3, Scimp, Rabep1, Derl2, Nlrp1a, ENSMUSG00000111450, Wscd1, Gm23226, Aipl1, Pitpnm3, Slc13a5, ENSMUSG00000086951, Xaf1,
Smtnl2, Gm12712, ENSMUSG00000105756, P2rx1, Haspin, P2rx5, Emc6, Trpv3, Or1e1, Mettl16, Tsr1, 1700016P03Rik, Ovca2, Serpinf1, Mir22, Rilp, Doc2b, Rph3al, Dbil5, Gemin4, Glod4, Mrm3, Nxn, Gm12341, Cpd,
Tmigd1, ENSMUSG00000088913, Slc6a4, Coro6, Ankrd13b, Sez6, Dhrs13, Dhrs13os, Traf4, Rpl23a, ENSMUSG00000065676, Unc119, Gm11195, Sarm1, Poldip2, Vma12, D11Bhm181e, Gm23219, Lyrm9, Nos2, ENSMUSG00000085941, ENSMUSG00000055072, Nf1, Rab11fip4os1, Mir193a,
Atad5, Tmem98, Spaca3, 4930507D10Rik, Gm11417, ENSMUSG00000086971, ENSMUSG00000065201, ENSMUSG00000081828, Rad51d, Slfn5, ENSMUSG00000082726, ENSMUSG00000098995, Slfn1, ENSMUSG00000083161, Slfnlnc, Rasl10b, Heatr9, Wfdc21, ENSMUSG00000084666, ENSMUSG00000085235, Ddx52, Acaca, Lhx1, Lhx1os, Ggnbp2,
Bcas3os1, Bcas3os2, Tbx2, 2610027K06Rik, Med13, Rad51c, Tex14, ENSMUSG00000099291, ENSMUSG00000104856, Mtmr4, Mir142b, Mir142, Mks1, Srsf1, Gm11508, Gm15892, Akap1, Dgke, Nog, ENSMUSG00000085798, Cox11, Stxbp4, Utp18, Mbtd1, B230206L02Rik,
Ankrd40cl, Abcc3, Chad, Acsf2, Lrrc59, Mrpl27, Eme1, Cdc34b, Gm22456, ENSMUSG00000089404, Sgca, Ppp1r9b, Dlx3, ENSMUSG00000085992, Phb1, Snf8, Ube2z, Gm11535, Hoxb13, ENSMUSG00000078706, Mir196a-1, Hoxb7, Hoxb6, ENSMUSG00000081249, Copz2,
Mir152, Sp6, Gm11532, Scrn2, Osbpl7, Gm11574, Mir7235, Socs7, Arhgap23, Gm11611, Cisd3, ENSMUSG00000084168, Plxdc1, Cacnb1, Gm11629, Rpl19, Stac2, Zpbp2, Thra, Wipf2, Tns4, Krt26, Krt10, Krt20, Krt23,
Krtap1-5, Krtap9-3, Krtap4-25, Krtap4-26, Krtap9-5, Krtap16-1, Krtap17-1, Krt34, Krt15, Krt19, Krt9, Krt17, Gast, Hap1, P3h4, Klhl11, Odad4, Cnp, Dnajc7, Nkiras2, Kcnh4, ENSMUSG00000089049, Cavin1, Naglu, Mlx,
Retreg3, Tubg1, Gm11615, Rnd2, ENSMUSG00000065820, ENSMUSG00000065767, ENSMUSG00000065944, Etv4, Nags, ENSMUSG00000087339, G6pc3, Tmub2, Atxn7l3, Rundc3a, Gpatch8, Gm11627, Ccdc43, Adam11, C1ql1, 2410004I01Rik, Mir6931, Fmnl1, Spata32, ENSMUSG00000078635, Plekhm1,
Gm11643, Gosr2, C130046K22Rik, Wnt3, Gm11659, Gm11660, Myl4, Gm11661, Gm11662, Mrc2, Ace, Kcnh6, Limd2, ENSMUSG00000075480, Strada, Cd79b, Prr29, Pecam1, Milr1, Cep95, Gm11707, 1810010H24Rik, Nol11, Gm11714, Mir6932,
ENSMUSG00000098991, Rgs9, ENSMUSG00000099630, Gm11696, ENSMUSG00000045065, ENSMUSG00000080530, Slc16a6, Gm11683, ENSMUSG00000087393, Abca6, Kcnj2, Gm11674, ENSMUSG00000085324, Sox9, ENSMUSG00000075437, ENSMUSG00000020624, Sstr2, Cog1, Gprc5c, Cd300a, Cd300c2, Cd300ld3, Cd300e, Fads6, Otop2,
Hid1, Kctd2, Atp5pd, Armc7, Nup85, Gm25364, Recql5, Sap30bp, Trim47, Trim65, Cdk3, Galr2, Foxj1, Rpl36-ps1, Aanat, Cygb, Prcd, Snord1a, Snord1b, St6galnac2, Mgat5b, ENSMUSG00000086902, ENSMUSG00000083705, Gm34418, ENSMUSG00000054418,
Gm11724, 6030468B19Rik, Afmid, Tk1, Tmem235, Tha1, Socs3, Gm11738, Timp2, Rbfox3, ENSMUSG00000086306, ENSMUSG00000086547, ENSMUSG00000085548, Gm11752, Ccdc40, Tbc1d16, Card14, Rnf213, ENSMUSG00000088670, Chmp6, Gm11766, Baiap2, Gm11767, Slc38a10, ENSMUSG00000085501,
ENSMUSG00000093264, Mir6935, 0610009L18Rik, Fscn2, Faap100, Oxld1, Ccdc137, Mrpl12, Slc25a10, ENSMUSG00000086929, Arhgdia, ENSMUSG00000102881, Notum, Dcxr, Gm11771, Dus1l, Sectm1a, Tex19.2, Wdr45b, Zfp750, Rab10, Dnmt3a, Cenpo, Ptrhd1, Fkbp1b,
Wdcp, Mfsd2b, Klhl29, ENSMUSG00000073233, Gm32828, Ttc32, Osr1, Smc6, Gen1, Rad51ap2, Platr19, ENSMUSG00000097627, Nbas, ENSMUSG00000114066, Gm4804, Gm18114, Gm48607, ENSMUSG00000105567, Greb1, Gm48227, E2f6, Kcnf1, Gm10054, Atp6v1c2, Nol10,
ENSMUSG00000114024, Hpcal1, Gm49326, Gm49330, ENSMUSG00000113570, Gm48667, Gm49697, Asap2, Adam17, Gm49586, Gm19196, 2410018L13Rik, Gm48046, Gm47385, Gm47482, Grhl1, Cys1, Mboat2, 2900060N12Rik, Gm17746, ENSMUSG00000113745, ENSMUSG00000113669, Rnf144a, Mir6538, ENSMUSG00000094002,
Sox11, Gm47872, Allc, Rps7, Adi1, Eipr1, Myt1l, Sntg2, Tmem18, Alkal2, Fam110c, Gm48100, Gm33308, Ccdc71l, Gm16267, F730043M19Rik, Efcab10, Atxn7l1os2, Hdac9, Gm24429, ENSMUSG00000089043, Snx13, 9130015A21Rik, Tspan13, Gm48369,
ENSMUSG00000114141, Meox2, Dgkb, ENSMUSG00000113933, Arl4a, Arl4aos, Scin, ENSMUSG00000114166, Gm48508, Gm48543, Gm43517, 1810007C17Rik, Scfd1, Coch, Hectd1, Gm47431, ENSMUSG00000064489, ENSMUSG00000070192, Gm10465, ENSMUSG00000096214, ENSMUSG00000113209, Mettl28, Srp54a, Ppp2r3c, Rpl18a-ps1,
Psma6, Nfkbia, Aldoart2, Gm25917, Gm19990, Nkx2-9, Mipol1, Prps1l3, ENSMUSG00000086372, Foxa1, Sstr1, ENSMUSG00000112487, Gm47645, Sec23a, Gemin2, Rpl21-ps3, Lrfn5, Prpf39, Mis18bp1, Rpl10l, Gm48059, ENSMUSG00000084660, Gm47518, Gm31447, Dnaaf2,
9330151L19Rik, Gm49383, Pole2, Gm47545, Sos2, L2hgdh, Dmac2l, Sav1, Nin, Gm48695, Gm48747, Trim9, ENSMUSG00000112945, ENSMUSG00000114005, Gm46355, ENSMUSG00000113707, Psma3, Arid4a, 3110056K07Rik, ENSMUSG00000113878, ENSMUSG00000084463, Lrrc9, Dhrs7l, Six6, 4930447C04Rik,
Six1, Mnat1, ENSMUSG00000077785, Dbpht2, Rhoj, Ppp2r5e, ENSMUSG00000118552, Zbtb1, Hspa2, Sptb, Gm47218, Gm48196, Garin2, Plek2, ENSMUSG00000098601, Arg2, 9430078K24Rik, ENSMUSG00000097729, Gm47765, Actn1, Dcaf5, Erh, Slc39a9, ENSMUSG00000044062, Plekhd1,
Slc8a3, ENSMUSG00000049246, ENSMUSG00000064714, Gm22149, ENSMUSG00000104848, Riox1, Gm26571, Gm47943, ENSMUSG00000113475, Acot6, Dnal1, Gm5436, Ltbp2, D030025P21Rik, Gm48709, Dlst, Mlh3, Acyp1, Nek9, ENSMUSG00000113940, Flvcr2, Gm48101, Esrrb, Vash1, Gm6566,
Tmed8, Samd15, Noxred1, Ism2, Gm8634, Nrxn3, Gm48692, Gm26512, Gtf2a1, Gm18749, Gm48015, ENSMUSG00000059695, Gm47394, Galc, Gm47439, ENSMUSG00000113102, Eml5, 3300002A11Rik, ENSMUSG00000112999, Gm40557, Dglucy, Gm48771, Gm36756, Ccdc88c, Gm20702,
Atxn3, Cpsf2, Ndufb1, Lgmn, Itpk1, Unc79, Fam181a, Gm29508, Ifi27, Serpina11, Serpina9, Serpina3i, Gm24334, Dicer1, Gm47648, Gm47650, Gm47672, Tunar, D430019H16Rik, Gm47796, Bdkrb2, Bdkrb1, Atg2b, Ak7, Gm19554,
Ccdc85c, Cyp46a1, Eml1, Evl, ENSMUSG00000112971, Yy1, Gm34220, Slc25a29, Begain, ENSMUSG00000098709, ENSMUSG00000097451, Gm47188, Zfp839, Gm48405, Ankrd9, 6030440G07Rik, ENSMUSG00000114110, Traf3, Exoc3l4, Tnfaip2, Gm266, Gm15995, 5033406O09Rik, Rd3l, Aspg,
Kif26a, B020018J22Rik, Mir6939, ENSMUSG00000103898, Clba1, Gpr132, Gm47474, Jag2, Nudt14, ENSMUSG00000097476, Btbd6, Pacs2, Tex22, Tedc1, Ighv9-2, ENSMUSG00000102301, Ighv1-12, ENSMUSG00000104422, ENSMUSG00000103254, ENSMUSG00000103290, ENSMUSG00000102281, ENSMUSG00000095130, ENSMUSG00000102535, ENSMUSG00000102528, Ighv1-47,
Ighv1-48, Ighv1-49, ENSMUSG00000094198, ENSMUSG00000095204, Ighv1-55, ENSMUSG00000094087, ENSMUSG00000102765, Ighv1-62-3, ENSMUSG00000099299, Gm18340, ENSMUSG00000095519, Ighv1-67, Ighv1-69, ENSMUSG00000096074, ENSMUSG00000091087, Gm5034, ENSMUSG00000094689, Or5t19-ps1, ENSMUSG00000105605, ENSMUSG00000093765, Sp8, ENSMUSG00000096107, 2810429I04Rik, Tasor2, Asb13,
Gm47813, Net1, Akr1c18, Akr1c19, ENSMUSG00000086265, Akr1c20, Akr1e1, ENSMUSG00000094772, Adarb2, Gm48262, Gm48890, Gm48888, Zmynd11, Chrm3, Mtr, Gm18262, B3galnt2, ENSMUSG00000114057, Gm7537, Yae1d1, Gm48778, Trgv7, Gm19154, Gpr141, Or2w1b,
Trim27, Gpx6, Pgbd1, ENSMUSG00000085788, Nkapl, Zkscan8, H2bc13, Pom121l2, H2bc12, H2ac12, ENSMUSG00000104608, H2bc11, H2ac11, ENSMUSG00000105433, Vmn1r210, Vmn1r219, Gm11333, Zfp322a, C230035I16Rik, ENSMUSG00000113440, Btn2a2, ENSMUSG00000104750, H2ac10, ENSMUSG00000105109, H2bc7,
H2ac7, ENSMUSG00000105924, H1f4, ENSMUSG00000088030, Hfe, H3c3, H2bc3, H2ac5-ps, ENSMUSG00000106595, H3c2, ENSMUSG00000106203, ENSMUSG00000075029, Scgn, Gm11343, Carmil1, Gm11344, Gmnn, Aldh5a1, ENSMUSG00000086448, Nrsn1, LOC118568034, 2610307P16Rik, Sox4, Gm11364, Cdkal1,
Gm11365, Agtr1a, Exoc2, ENSMUSG00000056257, ENSMUSG00000085620, ENSMUSG00000087276, Foxf2, 1700018A04Rik, ENSMUSG00000085770, Wrnip1, Gm11382, Serpinb9, Serpinb6c, 1110046J04Rik, Gm47065, Slc22a23, Gm47127, Prpf4b, ENSMUSG00000113170, Eci3, Gm40910, Eci2, Gm48746, Ppp1r3g, Nrn1,
F13a1, Gm29458, Gm47732, Gm47753, Gm40916, Dsp, ENSMUSG00000103789, Txndc5, Gm47316, Gm47039, Gm47041, Gcnt2, ENSMUSG00000114662, Mak, Gm26877, Gm10790, ENSMUSG00000100071, Edn1, Phactr1, Nol7, Gm33489, Gm47805, ENSMUSG00000113553, Rbm24, Cap2,
ENSMUSG00000114752, ENSMUSG00000087913, Tpmt, Kdm1b, Rnf144b, 4930471G24Rik, Id4, A330048O09Rik, Zfp169, ENSMUSG00000053181, Rpl17-ps6, Gm48051, Gm48052, ENSMUSG00000113888, Nxnl2, Gadd45g, Gm37872, Nfil3, Gm2762, ENSMUSG00000114012, Hrh2, Gprin1, Tspan17, Hk3, Zfp346,
Nsd1, Prelid1, Slc34a1, Mir6943, Fam193b, Pcbd2, ENSMUSG00000114229, Macroh2a1, Gm25148, Tifab, Neurog1, Qng1, ENSMUSG00000114234, Ntrk2, Golm1, Spata31d1e, Gm46419, Gm48397, A530065N20Rik, Gas1, Gm48488, ENSMUSG00000080666, Dapk1, 4930486L24Rik, Gm49359,
Zfp934, Gm5141, ENSMUSG00000113257, Gm47586, Gm47603, Mir3074-1, Mir24-1, ENSMUSG00000102282, Gm30709, Gm47417, Slc35d2, Habp4, Cdc14b, 1810034E14Rik, Prxl2c, Ctsl, Cdk20, ENSMUSG00000113696, Gm47194, ENSMUSG00000110393, Gm48171, Gm49532, Gm28557, Zfp458, Zfp595,
Gm17039, Gm28044, Zfp953, Zfp456, Gm28041, Zfp429, Zfp874a, Gm38307, Zfp874b, Gm26587, Zfp493, Fastkd3, Mtrr, Gm48556, Gm48817, ENSMUSG00000113299, Gm48819, Ube2ql1, Med10, 1700100L14Rik, Mir466f-4, Irx2, ENSMUSG00000093587, ENSMUSG00000113952, Mrpl36,
Slc12a7, Pdcd6, ENSMUSG00000112964, Zfp825, Gm49763, Gm47467, Gm47469, ENSMUSG00000086743, Arsk, Skic3, Gm8185, Arb2a, Nr2f1os, Gm48568, ENSMUSG00000050334, Gm55122, ENSMUSG00000102969, Rasa1, Cox7c, Edil3, Hapln1, Gm37054, Gm36966, ENSMUSG00000106360, Acot12,
4833422C13Rik, ENSMUSG00000082488, Rasgrf2, ENSMUSG00000090907, Zfyve16, Gm15620, ENSMUSG00000093106, Lhfpl2, Scamp1, ENSMUSG00000114056, ENSMUSG00000084423, Tbca, Aggf1, F2rl2, Polk, Cert1, Gm48133, Ankrd31, Gcnt4, Plp2rt, Gm48881, Enc1, 5330416C01Rik, Ankra2, Utp15,
Gm21976, Foxd1, 2310005E17Rik, Gm48049, Tmem171, ENSMUSG00000114689, Fcho2, Gm18134, Gm35215, ENSMUSG00000114414, ENSMUSG00000089488, Gm807, ENSMUSG00000097828, ENSMUSG00000103545, Serf1, ENSMUSG00000097022, Smn1, Naip2, Naip1, Gtf2h2, Ocln, Cdk7, Gm29502, Gm37830, 5930438M14Rik,
Gm47533, Gm41043, Gm19108, ENSMUSG00000114730, Cd180, ENSMUSG00000064455, Gm16416, Srek1, Erbin, Nln, Sgtb, Srek1ip1, Gm25631, Htr1a, ENSMUSG00000114422, Dimt1, Gm31452, Smim15, Elovl7, ENSMUSG00000114519, Rab3c, Gm15287, Ncf2-rs, Gm15322, ENSMUSG00000114656,
Il31ra, Slc38a9, Plpp1, Mtrex, Dhx29, Ccno, Mir449c, Cdc20b, Mir449a, Mir449b, Gpx8, Esm1, Gzmk, Snx18, Arl15, Itga2, Itga1, Gm49395, Isl1, Hcn1, Mrps30, ENSMUSG00000097411, Fgf10, ENSMUSG00000086709, Gm47335,
Gm48300, Nim1k, ENSMUSG00000114369, Abhd6, Acox2, ENSMUSG00000114532, ENSMUSG00000089785, Gm5087, Synpr, Psmd6, Gm47797, Gm48163, ENSMUSG00000084722, Ube2e1, Gm7371, Gng2, Kcnk16, Ecd, Fam149b, Dnajc9, Anxa7, Sec24c, Ap3m1, Lrmda, ENSMUSG00000098542,
Kcnma1, 4930519K11Rik, ENSMUSG00000089887, Gm47907, 4930572O13Rik, Zmiz1, Gm47920, Mir3075, Ppif, ENSMUSG00000104183, Zcchc24, Il17rd, Tasor, Ccdc66, ENSMUSG00000114503, Wnt5a, Lrtm1, Gm35281, Actr8, Chdh, Dcp1a, Mustn1, Itih1, Nt5dc2, ENSMUSG00000057606,
ENSMUSG00000115120, Gm18909, Parg, ENSMUSG00000115813, Slc18a3, Ercc6, Drgx, Tmem273, Gm49030, Arhgap22, Ptpn20, Sncg, Mmrn2, 9230112D13Rik, Grid1, Gm19129, 4930474N05Rik, Gm24394, Gpr15lg, Ghitm, ENSMUSG00000089021, Sh2d4b, Gm49145, Ptger2, Gm15765,
Gm15222, Gm48910, ENSMUSG00000115828, Gm48917, D330046F09Rik, Cdkn3, Cnih1, Gm48939, Gmfb, Samd4, Gm10371, Gm49132, Gm49134, Gch1, Gm49136, Atg14, ENSMUSG00000115060, ENSMUSG00000021846, Gm49310, Gm49307, 4930572G02Rik, Gm48935, Slc35f4, Gm36146, Armh4,
Parp2, Rpph1, Klhl33, Osgep, Apex1, Pnp2, Rnase11, Ndrg2, Arhgef40, Gm16617, Or5au1, Hnrnpc, Sall2, Gm26328, Or10g1, Or4e2, Trav16d-dv11, Trav13d-4, Trav12-1, Trav12-2, Trav5-2, Trav13-5, Traj34, Traj33, Traj31,
Traj24, Traj23, Traj15, Traj14, Traj13, Traj9, Traj5, Slc7a7, Mmp14, Rem2, 4931414P19Rik, Mir686, Psmb5, Psmb11, Gm17606, Acin1, Cebpe, Slc7a8, Homez, Efs, ENSMUSG00000072492, Thtpa, Jph4, Gm49020, Dhrs4,
Cpne6, Cbln3, Khnyn, Cma2, Ctsg, Gzme, Gzmg, Zmym5, 2410022M11Rik, Gja3, ENSMUSG00000089840, Gm23593, Lats2, Gm49361, Sap18, Mir3077, Zdhhc20, Micu2, ENSMUSG00000097303, Fgf9, Gm25614, Shisa2, Gm47810, Arl11, ENSMUSG00000114642,
Kpna3, Gm49298, Gm47953, ENSMUSG00000115531, Dleu7, Fam124a, Gm18146, Defb30, ENSMUSG00000097948, Mtmr9, ENSMUSG00000087652, 4930578I06Rik, Mir124a-1hg, Mir124a-1, Mir3078, Gm48449, Pnoc, Nuggc, Pbk, Clu, Chrna2, ENSMUSG00000114618, ENSMUSG00000057913, Ppp2r2a, Gm6878,
Kctd9, Cdca2, Mir6539, Dock5, Chmp7, Rhobtb2, Egr3, Bin3, Ccar2, 9930012K11Rik, Sorbs3, Gm49417, Slc39a14, Reep4, Fhip2b, Dmtn, Xpo7, Gfra2, Mlnr-ps, ENSMUSG00000115085, Gm17233, Rb1, Itm2b, Gm6986, Lcp1,
ENSMUSG00000089733, Zc3h13, Gtf2f2, Ccdc122, Lacc1, Enox1, Gm49001, Tnfsf11, Naa16, Mtrf1, ENSMUSG00000093684, Sugt1, Mir759, Gm9748, Gm32455, Pcdh17, Tdrd3, Gm49199, Gm25886, ENSMUSG00000115052, Gm49220, Klf12, Lmo7, ENSMUSG00000053821, Gm34589,
Gm34643, ENSMUSG00000114980, Scel, Pou4f1, Obi1, Rbm26, Trim52, Mir18, Mir19a, Mir20a, Mir17, Mir17hg, Tgds, Gpr180, Gm32093, Uggt2, Gm16835, ENSMUSG00000097903, ENSMUSG00000084476, Gm18076, Ipo5, Slc15a1, Gpr18, Gpr183, Gm49236,
Tm9sf2, ENSMUSG00000085615, Gm5089, Zic5, 2610035F20Rik, Ggact, 4930594M22Rik, Tmtc4, Selenop, Fbxo4, ENSMUSG00000077737, Gm49093, ENSMUSG00000115132, Dab2, Fyb1, Egflam, Gm16029, ENSMUSG00000095663, Nadk2, Spef2, Rai14, 4930556M19Rik, Amacr, Tars1, ENSMUSG00000088803,
ENSMUSG00000115017, Golph3, Cdh6, Gm49182, ENSMUSG00000091194, ENSMUSG00000115840, ENSMUSG00000051237, ENSMUSG00000115204, Ank, ENSMUSG00000115543, Otulin, Gm49233, Dnah5, Gm49283, Gm26416, ENSMUSG00000068964, Ropn1l, Gm49208, Snord123, Gm32618, Sdc2, Cpq, ENSMUSG00000088062, Laptm4b, Matn2,
Erich5, Osr2, Vps13b, ENSMUSG00000115829, Gm48961, Fbxo43, Gm22979, ENSMUSG00000115715, ENSMUSG00000115834, Gm10384, Zfp706, Gm26766, Gm15941, Gm15940, Rrm2b, ENSMUSG00000115249, Odf1, Gm41307, ENSMUSG00000115009, Gm49090, ENSMUSG00000115587, 2310043O21Rik, ENSMUSG00000115547, Gm45924, Gm24789,
Gm49786, ENSMUSG00000084562, ENSMUSG00000098021, Rims2, Gm49254, 9330182O14Rik, 4930555K19Rik, ENSMUSG00000097232, Gm24751, Trhr, Sybu, Kcnv1, Gm23530, Rad21, Gm48926, Med30, ENSMUSG00000115137, ENSMUSG00000095792, Mtbp, Mrpl13, Sntb1, Gm49211, Has2, ENSMUSG00000047807, Derl1,
Ntaq1, Gm22488, Fam91a1, ENSMUSG00000084485, ENSMUSG00000061490, Mtss1, Sqle, Washc5, Nsmce2, Gm36677, Gm48947, Lratd2, Gm49497, Gm49498, Gm37947, Tmem71, St3gal1, Zfat, Kcnk9, Trappc9, Dennd3, ENSMUSG00000099958, ENSMUSG00000116256, Adgrb1, Gm28976,
Them6, Ly6k, ENSMUSG00000116380, ENSMUSG00000100287, Gm28069, Ly6c2, Ly6f, ENSMUSG00000099034, Pycr3, Gfus, Ccdc166, Scrib, Parp10, ENSMUSG00000115946, Mroh1, Mir6954, Scx, Gpt, Slc33a2, Lrrc14, Recql4, Zfp7, Gm49527, Rpl8, ENSMUSG00000095245,
Eif3d, Cacng2, ENSMUSG00000092375, Pvalb, Ncf4, ENSMUSG00000099059, Cimip4, C1qtnf6, Cyth4, Card10, Sh3bp1, Gm49510, H1f0, Gm49544, ENSMUSG00000116287, Eif3l, Pick1, Gm49486, Maff, Tmem184b, Kcnj4, ENSMUSG00000064409, Gm16575, Apobec3, Cbx7,
LOC139637971, Gm23220, Grap2, Gm49512, Adsl, Slc25a17, Gm49406, Ep300, ENSMUSG00000080527, L3mbtl2, Chadl, Polr3h, Csdc2, Tnfrsf13c, Cenpm, Ndufa6, Cyp2d22, Cyp2d35-ps, Gm20324, Gm29019, Gm17206, Bik, Mpped1, Sult4a1, ENSMUSG00000116072,
Pnpla3, Mir6392, Parvb, Parvg, Rtl6, Gm20556, Fbln1, Wnt7b, AU022754, Mirlet7b, Mirlet7c-2, Ppara, Gramd4, ENSMUSG00000086424, ENSMUSG00000093261, Mir6393, Brd1, Panx2, Mapk11, Dennd6b, Lmf2, Syce3, Shank3, ENSMUSG00000118456, Alg10,
Mir7648, ENSMUSG00000078847, Gm15383, Lrrk2, Smgc, Muc19, Cntn1, ENSMUSG00000109770, Gm18685, Yaf2, 9430014N10Rik, Twf1, Tmem117, Nell2, ENSMUSG00000116058, Gm49506, Rpap3, Rapgef3os1, Vdr, Tmem106c, Gm25668, Ccdc184, H1f7, Spmip11, Gm29331,
Rnd1, Arf3, Wnt10b, Lmbr1l, ENSMUSG00000116223, Troap, Gm34284, Spats2, Gm25999, Gm49458, Prpf40b, ENSMUSG00000095635, Nckap5l, Gm49484, Aqp6, Asic1, Gm18890, Gm21917, Larp4, ENSMUSG00000100084, ENSMUSG00000116311, Tmprss12, ENSMUSG00000084688, Letmd1, ENSMUSG00000097827,
Csrnp2, Mir6961, Scn8a, Mir6962, AU021063, Tamalin, A330009N23Rik, Atg101, Gm49499, Gm35853, Krt7, Gm671, Krt86, Gm49501, Gm49426, ENSMUSG00000105682, Rarg, Myg1, ENSMUSG00000099112, Hoxc13, Hoxc12, Hotair, ENSMUSG00000098572, Hoxc6, Gm10830,
ENSMUSG00000101356, D930007P13Rik, Hnrnpa1, Nfe2, Gm37322, Nckap1l, ENSMUSG00000095834, Or2c1, Zfp174, Nlrc3, Trap1, Gm5766, Vasn, Cdip1, Ubald1, Nudt16l1, Smim22, Rogdi, Sec14l5, AU021092, ENSMUSG00000096398, ENSMUSG00000087168, ENSMUSG00000008658, Usp7, Gm25805,
ENSMUSG00000087982, Atf7ip2, Nubp1, Tvp23a, ENSMUSG00000087384, Socs1, Gm49960, ENSMUSG00000115911, ENSMUSG00000076258, Rsl1d1, 2610020C07Rik, Tnfrsf17, ENSMUSG00000091416, Ntan1, ENSMUSG00000099314, Gm15950, ENSMUSG00000098652, Nde1, Marf1, Clxn, Pkp2, Dnm1l, Igll1, Ypel1, Ccdc116,
Ydjc, Rimbp3, Hic2, Gm49573, Serpind1, Lrrc74b, Med15, Klhl22, Ess2, Slc25a1, Prodh, Rtn4r, Trmt2a, Dgcr8, Arvcf, Comt, Txnrd2, Gm49588, Septin5, Cdc45, Ufd1, 2510002D24Rik, Gm28539, Hira, Mrpl40,
A930003A15Rik, ENSMUSG00000099233, Gm49598, Parl, Cyp2ab1, ENSMUSG00000088049, Eif2b5, Gm16618, Gm49745, Gm49744, Vwa5b2, Gm49748, Ece2, Psmd2, Eif4g1, Gm22741, 2510009E07Rik, Gm49607, Tra2b, Gm15651, Dnajb11, Tbccd1, Masp1, Rtp4, Gm45338,
Gm37419, Gm31583, Trp63, AU015336, P3h2, Cldn1, Ccdc50, Fgf12, Atp13a4, Opa1, Gm26569, ENSMUSG00000097621, Cpn2, Lsg1, ENSMUSG00000116946, Dlg1, Meltf, Ncbp2, Ncbp2as2, ENSMUSG00000081404, Gm49733, Pigx, Cep19, Gm15729, Bex6,
Wdr53, Fbxo45, Rnf168, Tm4sf19, ENSMUSG00000116957, Fyttd1, Lrch3, Iqcg, Rpl35a, Lmln, Zfp148, 1700007L15Rik, Heg1, Muc13, Gm15657, Umps, Gm15829, Kalrn, Mylk, Sec22a, Pdia5, Gm23080, ENSMUSG00000096342, Cstdc4, ENSMUSG00000096627,
Gm6815, ENSMUSG00000096823, Stfa1, Cstdc5, Gm15845, ENSMUSG00000079595, ENSMUSG00000095033, ENSMUSG00000094139, Stfa3, Fbxo40, Maats1os, Cox17, ENSMUSG00000095464, Popdc2, Lsamp, Gap43, Gm9968, Tigit, Drd3, Cfap44, Boc, Mir3081, Rmp64, Cd200r4, Gm17928,
ENSMUSG00000062284, Gcsam, Gm49585, Gm15591, Abhd10, Gm15638, Nectin3, Dppa2, ENSMUSG00000087066, Bbx, G730013B05Rik, 1700116B05Rik, Cblb, Mir5118, Gm26369, Rpl24, Gm28037, Trmt10c, Tfg, Tomm70a, Filip1l, Dcbld2, ENSMUSG00000086827, Cpox, Gm17054,
Nsun3, Gm25986, Cggbp1, Chmp2b, Vgll3, Cadm2, Robo2, Gm15555, Usp25, ENSMUSG00000102344, ENSMUSG00000102267, E330011O21Rik, Cxadr, Btg3, Gm49604, D16Ertd472e, ENSMUSG00000116566, Mir155, App, Adamts1, Gm25715, Bach1, ENSMUSG00000116885, Cldn8, Scaf4,
Hunk, Mis18a, Urb1, Eva1c, Cfap298, ENSMUSG00000116607, Il10rb, Gm7860, Ifngr2, Donson, Gm10785, Kcne2, Smim11, Gm49723, 1810053B23Rik, 1700029J03Rik, Morc3, Gm49617, ENSMUSG00000116947, Ripply3, Vps26c, Erg, Ets2, Psmg1, ENSMUSG00000085884,
Hmgn1, B3galt5, ENSMUSG00000117000, ENSMUSG00000117324, Bace2, Mx2, Ripk4, Gm49797, Tiam2, Gm41517, Arid1b, Tmem242, ENSMUSG00000116691, Dynlt1f, ENSMUSG00000116644, Rsph3b, Gm49719, ENSMUSG00000023809, Gm49632, Rnaset2a, Gm49673, Pde10a, 1700010I14Rik, 4930452A19Rik, ENSMUSG00000117227,
Qki, Gm37402, Gm49962, Gm24794, Mas1, Gm24867, ENSMUSG00000085705, Tcte2, Gm49936, Dact2, Gm34510, Smoc2, Thbs2, Wdr27, 1600012H06Rik, Dll1, Fam120b, Pdcd2, Chd1, ENSMUSG00000116934, Riok2, Gm53028, Has1, ENSMUSG00000093429, Gm50433,
Zfp994, Gm7072, Zfp13, Gm49935, Mmp25, Flywch2, Elob, Prss32, ENSMUSG00000098964, Prss27, Gm50070, ENSMUSG00000085185, Ntn3, Abca17, Rab26os, Zfp598, Tbl3, Rps2, Snora64, Snora78, ENSMUSG00000090101, Gm50022, Eme2, Jpt2, Ube2i,
ENSMUSG00000076274, ENSMUSG00000117741, Jmjd8, Mir3082, Stub1, Rhbdl1, Pigq, Rab11fip3, Axin1, Fam234a, Gm50274, Zbtb9, Gm50253, Gm50254, Gm50316, Gm53009, Smim29, ENSMUSG00000116884, ENSMUSG00000087387, Gm49804, Ilrun, Bltp3a, Gm49803, Taf11, Anks1,
Gm49802, Tcp11, Gm50238, Zfp523, ENSMUSG00000117171, Def6, Gm49874, Rpl10a, Gm49889, ENSMUSG00000088022, ENSMUSG00000117084, ENSMUSG00000066170, ENSMUSG00000097714, Slc26a8, Mapk14, Mapk13, Pnpla1, Pnpla1os, ENSMUSG00000087693, Stk38, Srsf3, Gm16196, Cdkn1a, Rab44, Cpne5
